Amidophosphoribosyltransferase (PPAT)
Therapeutic Target Database, successful target

Gene: PPAT
Synonyms: Glutamine phosphoribosylpyrophosphate amidotransferase; GPAT; ATase
Class: Short-chain dehydrogenases reductase
EC number: EC 2.4.2.14
Function: Catalyzes the conversion of 5-phosphoribosyl-1-pyrophosphate (PRPP) into 5-phosphoribosyl-1-amine (PRA), using the amine group from a glutamine side-chain.

Drugs by highest clinical status
Approved: Azathioprine (inhibitor); Mercaptopurine (breaker)
Investigative: Mycophenolic hydroxamic acid (inhibitor); Tiazofurin adenine dinucleotide (inhibitor); Mycophenolic bis(sulfonamide) (inhibitor); 6-Chloropurine Riboside, 5'-Monophosphate (inhibitor)
